Gene list: PMC6934839-41598 2019 56277 MOESM3 ESM.xlsx-GSK126 UP-Supplementary Table 2 List Of Genes Significantly Upregulated By GSK126 Treatment
Species: Homo sapiens
Database: Enrichr library Rummagene signatures
Study: PMC6934839
Set type: gene sets mined from supplementary tables of open-access papers
Resource: https://rummagene.com/

Labelled up (732):
FIBCD1, ITGA5, LCP1, KIF5C, DEPP1, SLC7A2, SPTSSB, SNCAIP, SORCS2, TYRP1, B4GALNT3, BEX2, DPYSL3, CXCL10, JPH3, UGT8, PPP2R2B, POSTN, NIPAL1, GJA5, ZEB2, ULBP2, RASL11A, SLC22A15, LGR5,
HK2, PRDM13, BEX1, ANKRD29, LRCH2, STK32A, MAFB, APOL2, SELENOP, BMI1, ISLR, TNFAIP6, ADAMTS1, SOCS2, PDP1, MARCHF4, NPBWR1, TINCR, NPTXR, NAV1, FAM117A, RASGRP1, LTBP2, IL12A, GGT5,
NOTUM, PCOLCE2, IL11, PHOSPHO1, EFHD1, GALNT18, RRAD, ZNF697, TMEM171, IL4I1, OTUD1, MMP16, FSTL4, TMEM117, MPP1, CGB7, INSIG1, SYTL5, KHDRBS3, DENND2B, KLHL24, ARAP2, PITX2, NMUR2, ZNF365,
DMBT1, AMTN, REEP1, RNF125, GLCCI1, SAA2, BCHE, RADX, STRIP2, NPY1R, HSD17B14, LOXL2, BEAN1, SELL, GUCY1A2, C1R, TMSB15A, CPQ, S100A9, DHRS2, MAPK8IP2, SLCO2B1, FBN1, ZNF516, SPOCK3,
KIAA1549L, JAM3, SYT14, DACT1, CYP39A1, TWIST1, SBSPON, PDZK1IP1, CLMP, NRIP3, STC1, SDK1, MCOLN3, SFRP5, IQGAP2, SBSN, PPARGC1A, NID2, SEMA3E, ANKRD22, PPP1R14C, SPOCD1, OLR1, EIF4E3, MMP2,
COL13A1, CXCL5, LINGO1, ACSS3, PLEKHG1, NMU, SLC12A8, EFNB2, LIPG, GBGT1, SHC2, CALB2, PRDM6, SERPINE1, FN1, SEPTIN4, APLN, KCTD12, CHRFAM7A, COL12A1, CCK, ST6GALNAC3, EVA1A, RNF128, CFTR,
PTPRR, LHFPL6, PRKAR2B, VDR, GPR137C, ROR2, CYP1A1, HIVEP2, CSF2, DCLK1, STYK1, TGM2, ACSL1, CFI, TSPAN7, REPS2, KCNJ2, ACKR3, LYPD6B, SYK, CBLB, MAP6, LINGO2, PLXDC2, MAL2,
GPR176, TSPAN18, PAM, ADAMTSL4, PKIA, FOXC2, RIMS4, ARID5B, WNT5A, LRRC3, KCNH1, SPINK6, CXCL2, ADD3, STMN3, BEX4, IL6, HAPLN3, CA13, IGFL3, PCDH7, CRISPLD2, CLSTN2, NOS1, MDGA1,
COMMD3-BMI1, SHISAL1, CD74, SLC1A1, MCC, CACNA2D3, SLC16A9, EPHA5, ITGAX, AMPD3, NUDT11, RPS6KA5, CHRNA9, STARD4, RNF150, S1PR1, NIPAL4, GBP1, ROBO1, CPM, CACHD1, ANKRD6, FLNC, EDIL3, FIBIN,
SPOCK1, HECA, KCNJ8, MME, GABRA5, ITGA4, MPP7, NUDT10, BCAT1, MX1, GPNMB, CDIP1, TRPS1, CHST6, HIVEP3, LMX1B, L1CAM, APOE, OXCT1, COL1A1, ADAMTS12, CHST5, TEX15, GREM1, PAK3,
NCF2, STX3, CYTIP, COL11A1, DSE, VWA5A, GPAM, MFSD2A, PMEPA1, PRG4, VGF, FBN2, CPE, ROS1, NTNG2, PTPRE, GAL, SRPX, TMEM86A, PLA1A, CHRM3, NPC1, PGBD5, ZNF503, SOD2,
GALNT9, UAP1L1, GBP2, FLRT2, SHANK1, COL8A1, DSEL, CGB3, IFI27L1, CISH, PYHIN1, FCMR, CHL1, SCIN, PCBP3, KCNG3, ADRB2, MX2, JAZF1, CCDC71L, NPNT, NHSL2, COL4A1, SLITRK2, NAMPT,
TSC22D3, CEND1, F2RL1, MOCS1, AHCYL2, COL6A1, ENOX1, NFE2, KCNG1, GLIPR2, IGFL4, HSPB8, ANO3, GBP3, SUCNR1, NAP1L2, P4HA3, FOXS1, SUSD4, CDH12, KLHL13, PPM1L, DRD1, NDNF, BMF,
SFRP1, TMEM255A, GAB1, CNR1, DOCK3, ARSI, ZFP92, SAA1, MNDA, BNC2, NPR1, HTR3A, GRID1, IFI27, OGDHL, THY1, SERTAD4, TLR4, FHIP1A, PRSS35, TMEM98, GCNT1, NRXN3, SATB1, FEZ1,
SLC2A12, SLC16A6, DPYSL5, SUSD5, VCAM1, SCG2, MMP1, AGT, GATA2, LAMA3, PRR5L, NKD1, LAMA2, FSTL1, C1S, PNPLA3, ASIC2, GXYLT2, CGB5, SLC14A1, ZNF853, SLC9A9, PEAR1, PCP4, HOXD11,
TLL1, KCNE4, CPEB1, SESN3, INHBA, SULT1C2, FNDC4, GMPR, JCAD, IFI44L, ELOVL4, CALHM5, SLIT3, SLIT2, CGB8, CADPS2, ADAM19, TNFRSF9, ITGA1, GALNT6, TMEM233, GREB1, ICA1, BRINP1, OSBPL6,
CGB2, LSAMP, B3GNT5, CA2, KCNJ6, PLEKHO2, SLC1A3, TSPAN8, CPA4, CDYL2, CRABP2, QRFPR, TNFRSF19, CTTNBP2, CRTAC1, MOXD1, PDZD4, CAMK4, SERPINB4, SYPL2, ID4, GPR141, RASA3, FAM221A, BAIAP2,
RASGRF2, CLEC4E, SNAI1, TYMP, TNIK, RBP1, WIPF3, AMOT, PLPP4, HEG1, SCD, STK33, TNIP3, HTRA3, CGB1, FAR2, COL14A1, METRNL, SYNDIG1, TMEM74B, PRUNE2, APOL1, ADAMTS16, VANGL2, STON2,
KRT16, CRISP3, COL5A1, GPR27, TRABD2B, ADGRL3, CDK14, ANK2, FYN, AQP9, ALOX5, SAMD9L, NOG, LAMA1, CDS1, CXCL6, SERPINB3, TMEM215, CXCR4, NNMT, AZIN2, CHSY3, EGF, CD1D, PAPLN,
DLC1, IGDCC4, SDC2, IL31RA, ALX4, RNF212, GSC, KCNMA1, STXBP6, ABCA1, PIEZO2, ENTREP2, HSD17B2, PLAU, TUBB2B, KLF11, SPARC, PID1, ANPEP, POPDC1, CTHRC1, SERPINE2, DDIT4L, KCNMB4, SLC6A17,
LAMA4, HOXD10, C2CD4A, TRHDE, IRAK3, ACSL4, PTX3, MAP2, GLI3, GDF6, TTPA, TSPAN2, HMCN1, ARHGAP31, WNT5B, RNF182, NR3C2, CRACD, ATRNL1, SLC6A15, NFKBIZ, CNIH3, SHROOM2, RAB39B, POU6F1,
LIN7A, STK26, MARK1, TRPA1, PALMD, MYO1D, BEGAIN, GPC6, HEY1, OASL, PRSS12, ABLIM3, MECOM, STC2, CCDC181, ARHGAP20, A2M, DNER, HS3ST3B1, CHN2, ADAM22, LZTS1, EPHB2, FHOD3, PTPRD,
MCTP1, HSD11B1, CTSB, AK5, TMOD1, CRLF1, GREB1L, TMTC1, SLC16A2, CYS1, DPP4, TSPAN12, NIBAN1, CEACAM21, PKIB, SPRED3, RTN1, GNG4, CRISPLD1, EVI2B, IFI44, CACNB2, LUM, PCSK1, PARP8,
NEFL, ALOX5AP, GUCY1B1, RUNX2, CPVL, SLC4A3, F5, TGFBI, IFI27L2, A1CF, GUCY1A1, TMOD2, ARHGEF4, SERPINB11, SKAP1, DSC3, RAPGEF4, HDAC9, TRIM2, CH25H, NPL, WLS, LRRC4B, ULBP1, TMEM158,
BHLHE41, TIPE3, INTS6L, TRIB2, CXCL3, FBLN2, TDO2, ITIH5, IL33, TLX2, NKAIN4, SNAP91, TENM3, KCNQ5, IL7R, G0S2, GLIPR1, SOX18, ZDBF2, FAM110B, GNB4, CATSPER1, COL6A2, CDK5R2, LRATD1,
UGT1A1, CMPK2, C2CD4B, MAF, GNG2, SLC7A8, CIITA, RRAGD, CNRIP1, CDH11, PAG1, GFRA2, SOBP, SLAIN1, NID1, FRMD5, ADAM23, IFITM1, ADAMTS9, IGFL2, ITM2A, ULBP3, TNC, NCAM1, BMP2,
FBXO32, XYLT1, TRIM36, PRRX1, PTGES, MANSC4, UST, CCBE1, MAN1A1, CHRNA7, RHCG, GABRQ, JPH1, CXCL1, IFITM3, DIRAS1, INSYN2B, PCDH1, CCN4, SNCA, SYNC, EFEMP1, S100A8, MYOCD, DAB2,
SPINK1, CHRDL2, LYPD6, ECM1, AMPH, IGFN1, DTX1, PITPNM3, LBP, SERPINB8, POPDC3, RAMP2, NFE2L3, NKX6-1, SLC8A1, PAX6, NHS, SSPN, CREG2, PRDM1, CDH23, ABCB1, SLC17A7, IGFBP7, NRN1,
ALKAL1, TNFAIP3, CHST2, CHST1, CYRIA, CDH4, KCNJ16, NATD1, CDK18, SNX10, DOCK8, WASF3, NPTX1, CDH6, RSAD2, TIMP2, SPHK1, PLAG1, SNAI2, CORO2B, CSDC2, LAMC3, LHB, EPAS1, ITGB3,
GOLGA7B, BARX1, PTGER2, ANXA10, ENPP4, NPC2, RFTN1
